microRNA set: lactate transport
Species: Homo sapiens
Database: miEAA, miRPathDB GO Biological process mature

microRNAs (1):
hsa-miR-7160-3p
